Set: BL5231 (TAF2)
Species: Homo sapiens
Database: Harmonizome dataset NURSA Protein Complexes
Set type: protein complex
Association: protein-protein complex associations by identification of protein in complex recovered using IP-MS
Measurement: protein complex by immuno-precipitation followed by mass spectrometry

Genes (43):
ADCY10, ANO1, CCAR2, CCDC184, CSNK2A1, DAXX, DCAF13, DEK, DLC1, EPS15, FLNA, H2BC10, HSPA1B, HSPA5, KIF1A, LIG3, LMNA, PLEC, POLR1C, PSD4, PUF60, RAVER2, RBM39, RFLNB, RPLP2,
SCN3A, SLC25A2, SRRM2, SYNGAP1, TAF1, TAF10, TAF1L, TAF4, TAF4B, TAF5, TAF6, TAF8, TAF9, TRIM51, TUBA3E, TUBB2A, UNC80, ZNF609
